Organism: Homo sapiens
Source: Harmonizome dataset GO Molecular Function Annotations 2015
Set type: molecular function

Genes (16):
AANAT AKT1 ARRB2 DAB2IP DDIT4 HDAC7 IRS2 KIF13B PPP1R12A PRKCE PRKCZ RPTOR SRPK2 SYNPO2 TSC2 ZFP36

Set: 14-3-3 protein binding
Interacting selectively and non-covalently with a 14-3-3 protein. A 14-3-3 protein is any of a large family of approximately 30kDa acidic proteins which exist primarily as homo- and heterodimers within all eukaryotic cells, and have been implicated in the modulation of distinct biological processes by binding to specific phosphorylated sites on diverse target proteins, thereby forcing conformational changes or influencing interactions between their targets and other molecules. Each 14-3-3 protein sequence can be roughly divided into three sections: a divergent amino terminus, the conserved core region and a divergent carboxyl terminus. The conserved middle core region of the 14-3-3s encodes an amphipathic groove that forms the main functional domain, a cradle for interacting with client proteins. (Gene Ontology, GO_0071889)
Link: http://amigo.geneontology.org/amigo/term/GO:0071889
